Disease: amelogenesis imperfecta type 1C
Species: Rattus norvegicus
Database: Alliance of Genome Resources disease annotations
Description: An amelogenesis imperfecta that has material basis in homozygous mutation in the enamelin gene (ENAM).
Identifier: DOID:0110056
Synonyms: AI1C; Amelogenesis Imperfecta, Local Hypoplastic Type, Autosomal Recessive; amelogenesis imperfecta type IC; hypoplastic amelogenesis imperfecta, with or without openbite malocclusion, autosomal recessive
Parent terms: is a autosomal recessive disease; is a amelogenesis imperfecta
Evidence codes: IEA electronic annotation

Associated genes (1):
- Enam (enamelin): implicated via orthology, IEA based on ENAM (Hsa)
